MRS 2211 sodium salt hydrate
Homo sapiens, Probes & Drugs

Targets (7):
- FBXO3 (F-box protein 3): biochemical pActivity 4.65
- KMT2A (lysine methyltransferase 2A): biochemical pActivity 4.5
- MEN1 (menin 1): biochemical pActivity 4.5
- P2RY1 (purinergic receptor P2Y1): biochemical pActivity 5.96
- P2RY13 (purinergic receptor P2Y13): biochemical pActivity 5.97
- RECQL (RecQ like helicase): biochemical pActivity 4.55
- THRB (thyroid hormone receptor beta): biochemical pActivity 4.65
